# negative regulation of retinal ganglion cell axon guidance

Organism: Mus musculus
Source: Gene Ontology annotations
Aspect: biological process
Evidence codes: IEA electronic annotation; ISO sequence orthology

Any process that decreases the frequency, rate, or extent of retinal ganglion cell axon guidance, the process in which the migration of an axon growth cone of a retinal ganglion cell (RGC) is directed to its target in the brain in response to a combination of attractive and repulsive cues.

Genes annotated directly (1):
- Slit2 (slit guidance ligand 2): involved in, IEA; ISO

Identifier: GO:0090260
Parent terms: is a regulation of retinal ganglion cell axon guidance; is a negative regulation of axon guidance
Regulates: negatively regulates retinal ganglion cell axon guidance
